# animal organ morphogenesis

Organism: Rattus norvegicus
Source: Gene Ontology annotations
Aspect: biological process
Further genes annotated only to more specific terms: 1011
Evidence codes: IBA biological aspect of ancestor; IDA direct assay; IEA electronic annotation; IMP mutant phenotype; ISO sequence orthology; ISS sequence or structural similarity

Morphogenesis of an animal organ. An organ is defined as a tissue or set of tissues that work together to perform a specific function or functions. Morphogenesis is the process in which anatomical structures are generated and organized. Organs are commonly observed as visibly distinct structures, but may also exist as loosely associated clusters of cells that work together to perform a specific function or functions.

Genes annotated directly (9):
- Asxl1 (ASXL transcriptional regulator 1): acts upstream of or within, ISO | involved in, IBA
- Foxf1 (forkhead box F1): acts upstream of or within, ISO | involved in, IBA
- Nek8 (NIMA-related kinase 8): involved in, IEA; ISO
- Notch2 (notch receptor 2): involved in, ISS; ISO
- Pdgfa (platelet derived growth factor subunit A): acts upstream of or within, ISO | involved in, ISS
- Pitx2 (paired-like homeodomain 2): acts upstream of or within, ISO | involved in, IEA
- Prickle1 (prickle planar cell polarity protein 1): involved in, ISO
- Tgfbr2 (transforming growth factor, beta receptor 2): involved in, IMP PMID:10767079
- Treh (trehalase): involved in, IDA PMID:9644033

Genes annotated directly: involved in, IBA (4):
Asxl2, Asxl3, Meis2, Pbx4

Genes annotated directly: acts upstream of or within, ISO (66):
Bcl2, Blvrb, Bmp2, Bmp7, Crkl, Cul1, E2f4, E2f5, Efnb2, Ep300, Ephb2, Eya1, Fgf10, Fgfr2, Fli1, Gamt, Gdf11, Gmnn, Gpc3, Grem1, Gsk3b, Hhex, Hhip, Hoxa13, Hoxa3,
Ift88, Igf1r, Igf2, Insr, Jag1, Lama5, Lhx4, Mapk1, Mapk3, Med1, Ndst1, Nkx2-1, Nlrp5, Otx2, Palb2, Pbx1, Pdgfc, Pdgfra, Phlda2, Pnpla6, Prop1, Ptch1, Rdh10, Rela, Slit3,
Smarcc1, Sox3, Sycp2, Tbx3, Tcf21, Tgfb3, Tgm1, Th, Thra, Thrb, Tnf, Tnfsf11, Tp63, Traf6, Vdr, Vegfc

Genes annotated directly: involved in, IEA (8):
- Sfrp4 (secreted frizzled-related protein 4)
- Fbn2 (fibrillin 2)
- Myo7a (myosin VIIA)
- Fat3 (FAT atypical cadherin 3)
- Tcap (titin-cap)
- Pkd1 (polycystin 1, transient receptor potential channel interacting)
- Ihh (Indian hedgehog signaling molecule)
- Shh (sonic hedgehog signaling molecule)

Identifier: GO:0009887
Parent terms: is a anatomical structure morphogenesis; part of animal organ development
Child terms with annotated genes: heart morphogenesis (291); specification of animal organ position (3); gland morphogenesis (130); genitalia morphogenesis (18); gonad morphogenesis (2); odontogenesis (139); skin morphogenesis (13); establishment of animal organ orientation (2); embryonic organ morphogenesis (334); muscle organ morphogenesis (91); animal organ formation (41); skeletal system morphogenesis (268); brain morphogenesis (47); trabecula formation (25); bone morphogenesis (122); lung morphogenesis (64); bronchus morphogenesis (2); trachea morphogenesis (12); cartilage morphogenesis (14); kidney morphogenesis (103); uterus morphogenesis (6); pancreas morphogenesis (4); mesenchyme morphogenesis (56); ureter morphogenesis (9); sensory organ morphogenesis (332); larynx morphogenesis (3)
